Organism: Homo sapiens
Source: Enrichr library Human Phenotype Ontology
Set type: genes associated with a phenotype
Resource: http://www.human-phenotype-ontology.org/

Genes (9):
MMUT, UPB1, D2HGDH, ACY1, PEX7, RBM8A, SLC16A2, BMP4, SHANK3

Gene list: Delayed CNS myelination (HP:0002188)
